polyamine metabolic process
Saccharomyces cerevisiae S288C, Gene Ontology annotations

The chemical reactions and pathways involving polyamines, any organic compound containing two or more amino groups.

Identifier: GO:0006595
Synonyms: polyamine metabolism
Parent terms: is a biogenic amine metabolic process
Child terms with annotated genes: polyamine biosynthetic process (4); polyamine catabolic process (3); spermine metabolic process (3); spermidine metabolic process (4); putrescine metabolic process (1)
Aspect: biological process
Evidence codes: IEA electronic annotation

Genes annotated directly (2):
- SPE3 (spermidine synthase): involved in, IEA
- SPE4 (spermine synthase): involved in, IEA

Further genes annotated to more specific terms (6):
- ALD2 (aldehyde dehydrogenase (NAD(+)) ALD2)
- ALD3 (aldehyde dehydrogenase (NAD(+)) ALD3)
- DYS1 (deoxyhypusine synthase)
- FMS1 (polyamine oxidase)
- SPE1 (ornithine decarboxylase SPE1)
- SPE2 (adenosylmethionine decarboxylase SPE2)
